# Tumor Promotion

Organism: Homo sapiens
Source: Enrichr library DisGeNET
Set type: genes associated with a disease
Resource: https://www.disgenet.org

Genes (107):
- SOX9 (SRY-box transcription factor 9)
- TNF (tumor necrosis factor)
- WWP1 (WW domain containing E3 ubiquitin protein ligase 1)
- DNMT3A (DNA methyltransferase 3 alpha)
- SMAD3 (SMAD family member 3)
- WNT10B (Wnt family member 10B)
- CXADR (CXADR cell adhesion molecule)
- BCL2 (BCL2 apoptosis regulator)
- NR1I2 (nuclear receptor subfamily 1 group I member 2)
- ARR3 (arrestin 3)
- JUND (JunD proto-oncogene, AP-1 transcription factor subunit)
- MDM2 (MDM2 proto-oncogene)
- PSMD9 (proteasome 26S subunit, non-ATPase 9)
- LGALS1 (galectin 1)
- ODC1 (ornithine decarboxylase 1)
- IKBKB (inhibitor of nuclear factor kappa B kinase subunit beta)
- STAT3 (signal transducer and activator of transcription 3)
- ATF2 (activating transcription factor 2)
- PDCD4 (programmed cell death 4)
- DKK1 (dickkopf Wnt signaling pathway inhibitor 1)
- PIK3CG (phosphatidylinositol-4,5-bisphosphate 3-kinase catalytic subunit gamma)
- NR1I3 (nuclear receptor subfamily 1 group I member 3)
- TMED7 (transmembrane p24 trafficking protein 7)
- MAPK3 (mitogen-activated protein kinase 3)
- IL6 (interleukin 6)
- EPHB2 (EPH receptor B2)
- ESR2 (estrogen receptor 2)
- CXADRP1 (CXADR pseudogene 1)
- CASP8 (caspase 8)
- IL1B (interleukin 1 beta)
- EGF (epidermal growth factor)
- AHR (aryl hydrocarbon receptor)
- KEAP1 (kelch like ECH associated protein 1)
- PEA15 (proliferation and apoptosis adaptor protein 15)
- PDLIM5 (PDZ and LIM domain 5)
- MSC (musculin)
- TRIM13 (tripartite motif containing 13)
- PTGS2 (prostaglandin-endoperoxide synthase 2)
- CASR (calcium sensing receptor)
- CD44 (CD44 molecule (IN blood group))
- CTSD (cathepsin D)
- SLC3A2 (solute carrier family 3 member 2)
- S100A2 (S100 calcium binding protein A2)
- KLF4 (KLF transcription factor 4)
- APEX1 (apurinic/apyrimidinic endodeoxyribonuclease 1)
- ASCL1 (achaete-scute family bHLH transcription factor 1)
- TKTL1 (transketolase like 1)
- FOSB (FosB proto-oncogene, AP-1 transcription factor subunit)
- SLC2A1 (solute carrier family 2 member 1)
- PRKCA (protein kinase C alpha)
- EIF4H (eukaryotic translation initiation factor 4H)
- MAPK1 (mitogen-activated protein kinase 1)
- LGALS4 (galectin 4)
- PIK3CB (phosphatidylinositol-4,5-bisphosphate 3-kinase catalytic subunit beta)
- EBAG9 (estrogen receptor binding site associated antigen 9)
- PRKAR1A (protein kinase cAMP-dependent type I regulatory subunit alpha)
- NPC1 (NPC intracellular cholesterol transporter 1)
- ZNRD2 (zinc ribbon domain containing 2)
- DEK (DEK proto-oncogene)
- PRKCG (protein kinase C gamma)
- IL11 (interleukin 11)
- PRL (prolactin)
- TICAM2 (TIR domain containing adaptor molecule 2)
- MGMT (O-6-methylguanine-DNA methyltransferase)
- IFI27 (interferon alpha inducible protein 27)
- MT-CO2 (mitochondrially encoded cytochrome c oxidase II)
- IL23A (interleukin 23 subunit alpha)
- DCTN6 (dynactin subunit 6)
- TGFA (transforming growth factor alpha)
- SETD2 (SET domain containing 2, histone lysine methyltransferase)
- ERBB3 (erb-b2 receptor tyrosine kinase 3)
- GSTA4 (glutathione S-transferase alpha 4)
- EPS8 (EGFR pathway substrate 8, signaling adaptor)
- IL37 (interleukin 37)
- STARD13 (StAR related lipid transfer domain containing 13)
- PIK3CD (phosphatidylinositol-4,5-bisphosphate 3-kinase catalytic subunit delta)
- NFKB1 (nuclear factor kappa B subunit 1)
- JUNB (JunB proto-oncogene, AP-1 transcription factor subunit)
- SPG7 (SPG7 matrix AAA peptidase subunit, paraplegin)
- SFRP2 (secreted frizzled related protein 2)
- PAPPA (pappalysin 1)
- STK11 (serine/threonine kinase 11)
- THY1 (Thy-1 cell surface antigen)
- TP53 (tumor protein p53)
- MED25 (mediator complex subunit 25)
- JUN (Jun proto-oncogene, AP-1 transcription factor subunit)
- KAT5 (lysine acetyltransferase 5)
- FOS (Fos proto-oncogene, AP-1 transcription factor subunit)
- STAT1 (signal transducer and activator of transcription 1)
- ST14 (ST14 transmembrane serine protease matriptase)
- CYP1A1 (cytochrome P450 family 1 subfamily A member 1)
- IGF1 (insulin like growth factor 1)
- OCA2 (OCA2 melanosomal transmembrane protein)
- ZFP36 (ZFP36 zinc finger CCCH-type)
- ESR1 (estrogen receptor 1)
- PNKD (PNKD metallo-beta-lactamase domain containing)
- STAT5A (signal transducer and activator of transcription 5A)
- TMED7-TICAM2 (TMED7-TICAM2 readthrough)
- STAT5B (signal transducer and activator of transcription 5B)
- TGFB1 (transforming growth factor beta 1)
- MYCN (MYCN proto-oncogene, bHLH transcription factor)
- GDNF (glial cell derived neurotrophic factor)
- HIF1A (hypoxia inducible factor 1 subunit alpha)
- PIK3CA (phosphatidylinositol-4,5-bisphosphate 3-kinase catalytic subunit alpha)
- CXCL12 (C-X-C motif chemokine ligand 12)
- KLF5 (KLF transcription factor 5)
- ANGPT2 (angiopoietin 2)
